Set: act-1
Organism: Caenorhabditis elegans
Source: WormEnrichr library PPI Hubs BioGRID 2018
Set type: interaction partners of the named gene

Genes (10):
act-1, act-2, act-4, act-5, crim-1, folt-2, lit-1, pmk-1, ran-1, thoc-2
